negative regulation of T cell proliferation
Homo sapiens, miEAA, miRPathDB GO Biological process mature

microRNAs (3):
hsa-miR-21-5p, hsa-miR-224-5p, hsa-miR-3191-5p
